baclofen
Rattus norvegicus, DrugCentral

Targets (18):
- Gabrd (gamma-aminobutyric acid type A receptor subunit delta): pIC50 7.52; ion channel
- Gabrp (gamma-aminobutyric acid type A receptor subunit pi): pIC50 7.52; ion channel
- Gabrb3 (gamma-aminobutyric acid type A receptor subunit beta 3): pIC50 7.52; ion channel
- Gabrg1 (gamma-aminobutyric acid type A receptor subunit gamma 1): pIC50 7.52; ion channel
- Gabra2 (gamma-aminobutyric acid type A receptor subunit alpha 2): pIC50 7.52; ion channel
- Gabrb2 (gamma-aminobutyric acid type A receptor subunit beta 2): pIC50 7.52; ion channel
- Gabra1 (gamma-aminobutyric acid type A receptor subunit alpha 1): pIC50 7.52; ion channel
- Gabbr2 (gamma-aminobutyric acid type B receptor subunit 2): pIC50 7.52; gpcr
- Gabrb1 (gamma-aminobutyric acid type A receptor subunit beta1): pIC50 7.52; ion channel
- Gabra3 (gamma-aminobutyric acid type A receptor subunit alpha 3): pIC50 7.52; ion channel
- Gabre (gamma-aminobutyric acid type A receptor subunit epsilon): pIC50 7.52; ion channel
- Gabra5 (gamma-aminobutyric acid type A receptor subunit alpha 5): pIC50 7.52; ion channel
- Gabra6 (gamma-aminobutyric acid type A receptor subunit alpha6): pIC50 7.52; ion channel
- Gabrg3 (gamma-aminobutyric acid type A receptor subunit gamma 3): pIC50 7.52; ion channel
- Gabrq (gamma-aminobutyric acid type A receptor subunit theta): pIC50 7.52; ion channel
- Gabra4 (gamma-aminobutyric acid type A receptor subunit alpha 4): pIC50 7.52; ion channel
- Gabrg2 (gamma-aminobutyric acid type A receptor subunit gamma 2): pIC50 7.52; ion channel
- Gabbr1 (gamma-aminobutyric acid type B receptor subunit 1): pIC50 7.52; gpcr
